negative regulation of chemokine-mediated signaling pathway
Bos taurus, Gene Ontology annotations

Any process that decreases the rate, frequency or extent of a chemokine-mediated signaling pathway.

Identifier: GO:0070100
Synonyms: negative regulation of chemokine-mediated signalling pathway
Parent terms: is a negative regulation of cytokine-mediated signaling pathway; is a negative regulation of G protein-coupled receptor signaling pathway; is a regulation of chemokine-mediated signaling pathway
Regulates: negatively regulates chemokine-mediated signaling pathway
Aspect: biological process
Evidence codes: IEA electronic annotation; ISS sequence or structural similarity

Genes annotated directly (4):
- ACKR5 (atypical chemokine receptor 5): involved in, IEA
- CCL5 (C-C motif chemokine ligand 5): involved in, IEA
- SH2B3 (SH2B adaptor protein 3): involved in, IEA
- RNF113A (ring finger protein 113A): involved in, ISS
